Set: TG(22:0/20:2n6/16:1(9Z))
Species: Homo sapiens
Database: Harmonizome dataset HMDB Metabolites of Enzymes
Link: http://www.hmdb.ca/metabolites/HMDB46684
Set type: metabolite
Association: protein-metabolite associations by manual literature curation
Measurement: association by literature curation

Genes (34):
- APOA5 (apolipoprotein A5)
- DGAT2 (diacylglycerol O-acyltransferase 2)
- APOB (apolipoprotein B)
- LIPE (lipase E, hormone sensitive type)
- APOA1 (apolipoprotein A1)
- APOA4 (apolipoprotein A4)
- SLC27A1 (solute carrier family 27 member 1)
- MOGAT3 (monoacylglycerol O-acyltransferase 3)
- PNLIPRP2 (pancreatic lipase related protein 2 (gene/pseudogene))
- MGLL (monoglyceride lipase)
- CPT2 (carnitine palmitoyltransferase 2)
- DGAT1 (diacylglycerol O-acyltransferase 1)
- LIPG (lipase G, endothelial type)
- CEL (carboxyl ester lipase)
- CPT1B (carnitine palmitoyltransferase 1B)
- MTTP (microsomal triglyceride transfer protein)
- LIPC (lipase C, hepatic type)
- CD36 (CD36 molecule (CD36 blood group))
- CETP (cholesteryl ester transfer protein)
- MOGAT2 (monoacylglycerol O-acyltransferase 2)
- PNPLA4 (patatin like domain 4, phospholipase and triacylglycerol lipase)
- PNLIPRP1 (pancreatic lipase related protein 1)
- APOC3 (apolipoprotein C3)
- P4HB (prolyl 4-hydroxylase subunit beta)
- PLB1 (phospholipase B1)
- PNLIP (pancreatic lipase)
- CPT1A (carnitine palmitoyltransferase 1A)
- LIPA (lipase A, lysosomal acid type)
- APOE (apolipoprotein E)
- LPL (lipoprotein lipase)
- MOGAT1 (monoacylglycerol O-acyltransferase 1)
- CES1 (carboxylesterase 1)
- LIPF (lipase F, gastric type)
- PNPLA3 (patatin like domain 3, 1-acylglycerol-3-phosphate O-acyltransferase)
